Organism: Danio rerio
Source: Gene Ontology annotations
Aspect: biological process
Evidence codes: IBA biological aspect of ancestor

Genes annotated directly (2):
- kcnh1b (potassium voltage-gated channel subfamily H member 1b): involved in, IBA
- sv2bb (synaptic vesicle glycoprotein 2Bb): involved in, IBA

GO term: regulation of presynaptic cytosolic calcium ion concentration
Any process that regulates the concentration of calcium in the presynaptic cytosol.
Identifier: GO:0099509
Synonyms: regulation of presynaptic cytosolic calcium levels
Parent terms: is a regulation of cytosolic calcium ion concentration; is a neuron cellular homeostasis
